# GO0007018 microtubule based movement

Organism: Mus musculus
Source: miEAA, miRWalk GO mature

microRNAs (24):
- mmu-miR-30e-5p
- mmu-miR-17-5p
- mmu-miR-9-5p
- mmu-miR-297a-5p
- mmu-miR-26a-5p
- mmu-miR-223-3p
- mmu-miR-541-5p
- mmu-let-7b-5p
- mmu-miR-425-5p
- mmu-miR-127-3p
- mmu-miR-124-3p
- mmu-miR-34b-5p
- mmu-miR-340-5p
- mmu-miR-758-3p
- mmu-miR-24-3p
- mmu-miR-362-5p
- mmu-miR-19b-3p
- mmu-miR-324-3p
- mmu-miR-181a-5p
- mmu-miR-301b-3p
- mmu-miR-15a-5p
- mmu-miR-136-5p
- mmu-miR-7b-5p
- mmu-miR-149-5p
